# D-xylose 1-dehydrogenase (NADP+) activity

Organism: Canis lupus familiaris
Source: Gene Ontology annotations
Aspect: molecular function
Evidence codes: IBA biological aspect of ancestor; IEA electronic annotation

Catalysis of the reaction: D-xylose + NADP+ = D-xylono-1,5-lactone + H+ + NADPH.

Genes annotated directly (1):
- DHDH (dihydrodiol dehydrogenase): enables, IEA; IBA

Identifier: GO:0047837
Parent terms: is a oxidoreductase activity, acting on the CH-OH group of donors, NAD or NADP as acceptor
